Gene set: Base-Excision Repair, AP Site Formation
Species: Homo sapiens
Database: Harmonizome dataset Reactome Pathways 2014
Description: The formation of an AP site, a deoxyribose sugar with a missing base, by DNA glycosylase which recognizes an altered base in DNA and catalyzes its hydrolytic removal. This sugar phosphate is the substrate recognized by the AP endonuclease, which cuts the DNA phosphodiester backbone at the 5' side of the altered site to leave a gap which is subsequently repaired. (Gene Ontology, GO_0006285)
Link: http://www.reactome.org/PathwayBrowser/#/R-HSA-73929
Set type: pathway

Genes (9):
MUTYH, UNG, SMUG1, NTHL1, MBD4, OGG1, CCNO, MPG, TDG
